Organism: Homo sapiens
Source: Enrichr library Achilles fitness
Set type: genes whose shRNA knockdown changes the fitness of a cancer cell line more than in other lines
Resource: http://www.broadinstitute.org/achilles

Fitness increased (57):
ADH1B, ADK, AIRE, ARL1, ARPC1B, ATP6V1B2, BBOX1, BMPR2, C1RL, CALML5, CAPN12, CCDC12, CDK13, CLASP2, CRYBB2, CSF1, CXCL2, DDX18, DRD2, EOMES, GATAD2A, GJA4, HEMK1, HLA-DMB, HSPA9,
LARGE2, LDLRAP1, LIMD1, MED14, MED30, MRGPRF, MRPL38, MTA3, MYO18A, NGB, NRTN, NUP98, OSTM1, PAICS, PLXNA3, POLR3G, POM121, RBP2, RUNDC3A, SOX4, SULT1C4, TAF11, TCN2, TIAM1, TMEM130,
TP53RK, TRPS1, TRUB2, USP10, ZNF107, ZNF420, ZNF79

Fitness decreased (84):
ALDH1B1, ANAPC2, ARF5, ARPC4-TTLL3, ARPIN-AP3S2, ATP6V0E1, ATP6V1E2, BCL2L1, BUB1B, CD151, CDC40, CHI3L2, CLNS1A, CLSTN2, CNOT7, COPE, CTR9, CXCR6, CYB561, DCP1A, DCTN1, EBNA1BP2, ECH1, EEF1A1, EID2,
ERCC2, EVPL, F11R, FAU, FUBP1, GPN3, GPR142, GPR143, GTSE1, GUCA1A, HNF1B, HNRNPK, IGF2BP1, ILF3, INHBA, LSM6, MCM6, MDM4, MYL12A, MYL12B, NAA38, NOP16, NUP205, PAK1IP1, PARP10,
PCBP1, PGM3, PRKAR2A, PRKCI, PSMA4, PSMC4, RNF138, RPAP1, RSAD1, RYR1, SCAP, SCARF1, SCN2A, SEM1, SLC25A15, SMU1, SNRPF, SNW1, SPATS2L, SREBF2, SRSF3, SRSF7, SSB, SSRP1, TACC3,
TATDN2, TMED2, TOMM40, TTLL1, UBC, UBR5, USP5, WDR18, ZNF573

Gene set: JHOC5-ovary
